# L-arginine catabolic process

Organism: Sus scrofa
Source: Gene Ontology annotations
Aspect: biological process
Evidence codes: IBA biological aspect of ancestor; IEA electronic annotation

The chemical reactions and pathways resulting in the breakdown of L-arginine.

Genes annotated directly (2):
- DDAH1 (dimethylarginine dimethylaminohydrolase 1): involved in, IEA
- NOS2 (nitric oxide synthase 2): involved in, IBA; IEA

Genes annotated directly: involved in, IBA (4):
- A0A287ACB9
- NOS1 (nitric oxide synthase 1)
- NOS3 (nitric oxide synthase 3)
- OAT (ornithine aminotransferase)

Identifier: GO:0006527
Synonyms: arginine breakdown; arginine catabolism; arginine degradation
Parent terms: is a arginine metabolic process; is a amino acid catabolic process; is a proteinogenic amino acid catabolic process
